FBXO15 (Homo sapiens): relations recorded in curated interaction databases

FBXO15 interacts with ABCB1 (BioGRID) [PMID 23465077]; CPA6 (IntAct/BioGRID) [PMID 26186194, 28514442, 33961781]; CRLS1 (BioGRID) [PMID 24703837]; CUL1 (HPRD) [PMID 12665572]; DARS2 (IntAct/BioGRID) [PMID 30021884]; GAPDHS (BioGRID) [PMID 33961781]; HINT3 (IntAct/BioGRID) [PMID 26186194, 28514442, 33961781]; HSPD1 (IntAct/BioGRID) [PMID 28514442]; JPH3 (IntAct) [PMID 32814053]; OS9 (BioGRID) [PMID 26186194]; SKP1 (BioGRID/HPRD) [PMID 10531037, 12665572, 30596474, 31130363]; SRPK1 (IntAct) [PMID 23602568]; UBA7 (BioGRID) [PMID 23465077].
FBXO15 is in a complex with CUL1 (IntAct) [PMID 14681455, 15520277, 24703837, 34445249]; RBX1 (IntAct) [PMID 14681455, 15520277, 24703837, 34445249]; SKP1 (IntAct) [PMID 14681455, 15520277, 24703837, 34445249].